Cell type: Satellite cells, Skeletal Muscle
Species: Mus musculus
Database: singleCellBase
Papers: Caloric Restriction Reprograms the Single-Cell Transcriptional Landscape of Rattus Norvegicus Aging
Tissue: Skeletal Muscle

Markers, PMID 32109414 (1):
Pax7
